Organism: Homo sapiens
Source: Enrichr library Rare Diseases GeneRIF Gene Lists
Set type: genes associated with a disease
Resource: https://www.ncbi.nlm.nih.gov/gene/about-generif

Genes (23):
- PHKA2 (phosphorylase kinase regulatory subunit alpha 2)
- RBCK1 (RANBP2-type and C3HC4-type zinc finger containing 1)
- G6PD (glucose-6-phosphate dehydrogenase)
- AGL (amylo-alpha-1,6-glucosidase and 4-alpha-glucanotransferase)
- PGM1 (phosphoglucomutase 1)
- CPT2 (carnitine palmitoyltransferase 2)
- G6PC3 (glucose-6-phosphatase catalytic subunit 3)
- SLC2A4 (solute carrier family 2 member 4)
- G6PC1 (glucose-6-phosphatase catalytic subunit 1)
- PYGM (glycogen phosphorylase, muscle associated)
- SLC37A4 (solute carrier family 37 member 4)
- SMPD1 (sphingomyelin phosphodiesterase 1)
- AMPD1 (adenosine monophosphate deaminase 1)
- GBA1 (glucosylceramidase beta 1)
- MSTN (myostatin)
- GBE1 (1,4-alpha-glucan branching enzyme 1)
- GLA (galactosidase alpha)
- LAMP2 (lysosome associated membrane protein 2)
- NPPB (natriuretic peptide B)
- MFRP (membrane frizzled-related protein)
- GALC (galactosylceramidase)
- IDUA (alpha-L-iduronidase)
- GAA (alpha glucosidase)

Gene set: Glycogen storage disease type 13
